Organism: Schizosaccharomyces pombe
Source: PomBase single-locus phenotype annotations

Genes whose perturbation gives this phenotype (1):
- med31 (mediator complex subunit Med31): med31delta (deletion, microscopy) PMID:23697806

Phenotype: viable curved elongated vegetative cell with abnormal septum
A cell morphology phenotype in which a vegetatively growing cell is viable, is elongated, is curved along the long axis, and contains one or more abnormal septa. In a curved cell, the long axis follows a smooth bend rather than a straight line.
Identifier: FYPO:0002457
Synonyms: curved elongated viable cell with abnormal septum; viable curved elongated abnormally septated vegetative cell; viable curved elongated cell with abnormal septum during vegetative growth
Parent terms: is a viable curved elongated vegetative cell; is a viable curved vegetative cell with abnormal septum
